Cell type: Melanocytes, Eye
Species: Homo sapiens
Database: singleCellBase
Papers: Molecular taxonomy of Human ocular outflow tissues defined by single-cell transcriptomics
Tissue: Eye

Markers, PMID 32439707 (3):
TYRP1, MLANA, PMEL
